GO term: synapse organization
Species: Xenopus tropicalis
Database: Gene Ontology annotations
Description: A process that is carried out at the cellular level which results in the assembly, arrangement of constituent parts, or disassembly of a synapse, the junction between a neuron and a target (neuron, muscle, or secretory cell).
Identifier: GO:0050808
Synonyms: synapse organisation
Parent terms: is a cell junction organization
Child terms with annotated genes: synapse assembly (36); neuromuscular junction development (13); establishment of synaptic specificity at neuromuscular junction (1); synapse maturation (6); neurotransmitter-gated ion channel clustering (4); presynaptic membrane organization (1); presynapse organization (4); postsynapse organization (17); maintenance of synapse structure (9); synaptic membrane adhesion (13); presynaptic active zone organization (4)
Aspect: biological process
Evidence codes: IBA biological aspect of ancestor; IEA electronic annotation

Genes annotated directly (3):
- ptprd (protein tyrosine phosphatase receptor type D): acts upstream of or within, IEA
- gphn (gephyrin): acts upstream of or within, IEA
- agrn (agrin): acts upstream of or within, IEA

Genes annotated directly: involved in, IBA (20):
- mdga1 (MAM domain containing glycosylphosphatidylinositol anchor 1)
- prrt1 (proline rich transmembrane protein 1)
- nbea (neurobeachin)
- shank2 (SH3 and multiple ankyrin repeat domains 2)
- ppfia1 (protein tyrosine phosphatase, receptor type, f polypeptide (PTPRF), interacting protein (liprin), alpha 1)
- shank3 (SH3 and multiple ankyrin repeat domains 3)
- ncam2 (neural cell adhesion molecule 2)
- sncg (synuclein gamma)
- ncam1 (neural cell adhesion molecule 1)
- sncb (synuclein beta)
- ppfia3 (protein tyrosine phosphatase, receptor type, f polypeptide (PTPRF), interacting protein (liprin), alpha 3)
- ankrd55 (ankyrin repeat domain 55)
- ankrd16 (ankyrin repeat domain 16)
- snca (synuclein alpha)
- syn2 (synapsin II)
- ppfia2 (protein tyrosine phosphatase, receptor type, f polypeptide (PTPRF), interacting protein (liprin), alpha 2)
- syn3 (synapsin III)
- mdga2 (MAM domain containing glycosylphosphatidylinositol anchor 2)
- shank1 (SH3 and multiple ankyrin repeat domains 1)
- syn1 (synapsin I)

Further genes annotated to more specific terms (85):
- adgrl3 (adhesion G protein-coupled receptor L3)
- bsn (bassoon presynaptic cytomatrix protein)
- c1ql1 (complement component 1, q subcomponent-like 1)
- c1ql2 (complement C1q like 2)
- c1ql3 (complement component 1, q subcomponent-like 3)
- c1ql4 (complement component 1, q subcomponent-like 4)
- c1qtnf3 (C1q and TNF related 3)
- cbln1 (cerebellin 1 precursor)
- cbln2 (cerebellin 2 precursor)
- cbln4 (cerebellin 4 precursor)
- cdh10 (cadherin 10, type 2 (T2-cadherin))
- cdh2 (cadherin 2)
- cdh6 (cadherin 6)
- cdh9 (cadherin 9, type 2 (T1-cadherin))
- cnksr2 (connector enhancer of kinase suppressor of Ras 2)
- ctnnd2 (catenin delta 2)
- dbn1 (drebrin 1)
- dbnl (drebrin like)
- dlg4 (discs, large homolog 4)
- dnaja3 (DnaJ heat shock protein family (Hsp40) member A3)
- dock10 (dedicator of cytokinesis 10)
- dok7 (docking protein 7)
- dscam (Down syndrome cell adhesion molecule)
- elfn1 (extracellular leucine-rich repeat and fibronectin type III domain containing 1)
- elfn2 (extracellular leucine-rich repeat and fibronectin type III domain containing 2)
- erc1 (ELKS/RAB6-interacting/CAST family member 1)
- fbxo45 (F-box protein 45)
- flrt3 (fibronectin leucine rich transmembrane protein 3)
- gabra1 (gamma-aminobutyric acid (GABA) A receptor, alpha 1)
- gabra2 (gamma-aminobutyric acid (GABA) A receptor, alpha 2)
- gabra3 (gamma-aminobutyric acid (GABA) A receptor, alpha 3)
- gabra5 (gamma-aminobutyric acid (GABA) A receptor, alpha 5)
- gabra6 (gamma-aminobutyric acid (GABA) A receptor, alpha 6)
- gabrg2 (gamma-aminobutyric acid (GABA) A receptor, gamma 2)
- gabrg3 (gamma-aminobutyric acid (GABA) A receptor, gamma 3)
- kirrel3 (kirre like nephrin family adhesion molecule 3)
- ky (kyphoscoliosis peptidase)
- lgi2 (leucine-rich repeat LGI family member 2)
- lhfpl4 (LHFPL tetraspan subfamily member 4)
- lingo1 (leucine rich repeat and Ig domain containing 1)
- LOC101730218 (kyphoscoliosis peptidase)
- LOC101730654 (kyphoscoliosis peptidase)
- LOC101734770 (mucin-2-like)
- lrrc4 (leucine rich repeat containing 4)
- lrrc4b (leucine rich repeat containing 4B)
- lrrc4c (leucine rich repeat containing 4C)
- mdk (midkine)
- musk (muscle associated receptor tyrosine kinase)
- nlgn1 (neuroligin 1)
- nlgn2 (neuroligin 2)
- nlgn3 (neuroligin 3)
- nlgn4x (neuroligin 4 X-linked)
- nrxn1 (neurexin 1)
- nrxn2 (neurexin 2)
- nrxn3 (neurexin 3)
- palm (paralemmin)
- pcdh17 (protocadherin 17)
- pclo (piccolo presynaptic cytomatrix protein)
- pdzrn3 (PDZ domain containing ring finger 3)
- pick1 (protein interacting with PRKCA 1)
- plxna1 (plexin A1)
- plxna2 (plexin A2)
- plxna4 (plexin A4)
- plxnb1 (plexin B1)
- plxnb2 (plexin B2)
- plxnb3 (plexin B3)
- plxnc1 (plexin C1)
- plxnd1 (plexin D1)
- ppfibp1 (PTPRF interacting protein, binding protein 1 (liprin beta 1))
- ppfibp2 (PTPRF interacting protein, binding protein 2 (liprin beta 2))
- sell (selectin L)
- sez6 (seizure related 6 homolog)
- sez6l (seizure related 6 homolog-like)
- sez6l2 (seizure related 6 homolog like 2)
- shisa7 (shisa family member 7)
- sybu (syntabulin)
- tenm1 (teneurin transmembrane protein 1)
- tenm2 (teneurin transmembrane protein 2)
- tenm3 (teneurin transmembrane protein 3)
- tenm4 (teneurin transmembrane protein 4)
- tmem108 (transmembrane protein 108)
- vsig10 (V-set and immunoglobulin domain containing 10)
- vsig10l2 (V-set and immunoglobulin domain containing 10 like 2)
- zc4h2 (zinc finger, C4H2 domain containing)
- zdhhc2 (zinc finger DHHC-type containing 2)
